photoreceptor connecting cilium
Sus scrofa, Gene Ontology annotations

The portion of the photoreceptor cell cilium linking the photoreceptor inner and outer segments. It's considered to be equivalent to the ciliary transition zone.

Identifier: GO:0032391
Parent terms: is a ciliary transition zone; part of photoreceptor cell cilium
Child terms with annotated genes: photoreceptor distal connecting cilium (2)
Aspect: cellular component
Evidence codes: IBA biological aspect of ancestor; IEA electronic annotation; ISS sequence or structural similarity

Genes annotated directly (4):
- ARL3 (ADP ribosylation factor like GTPase 3): located in, ISS
- FAM161A (FAM161 centrosomal protein A): is active in, IBA | located in, IEA
- RP1: is active in, IBA | located in, IEA
- TOPORS (TOP1 binding arginine/serine rich protein, E3 ubiquitin ligase): is active in, IBA | located in, IEA

Genes annotated directly: is active in, IBA (4):
RPGRIP1, TSGA10IP, DCLK2, RPGRIP1L

Genes annotated directly: located in, IEA (16):
- CETN2 (centrin 2)
- CETN3 (centrin 3)
- CFAP410 (cilia and flagella associated protein 410)
- GNAT1 (G protein subunit alpha transducin 1)
- IFT20 (intraflagellar transport 20)
- IFT52 (intraflagellar transport 52)
- IFT57 (intraflagellar transport 57)
- IQCB1 (IQ motif containing B1)
- LCA5 (lebercilin LCA5)
- LOC102166225 (nephrocystin-4)
- MYO7A (myosin VIIA)
- SPTBN5 (spectrin beta, non-erythrocytic 5)
- TBCC (tubulin folding cofactor C)
- USH1G (USH1 protein network component sans)
- WDR19 (WD repeat domain 19)
- WHRN (whirlin)

Further genes annotated to more specific terms (1):
SPATA7
